Organism: Homo sapiens
Source: Orphanet rare diseases and associated genes

Associated genes (1):
- CD59 (CD59 molecule (CD59 blood group)): disease-causing germline mutation(s), PMID:23149847

Disease: Primary CD59 deficiency
A rare, genetic, hematologic and neurologic disease characterized by chronic, Coombs-negative hemolysis associated with early-onset, relapsing, immune-mediated, inflammatory, axonal or demyelinating, sensory-motor, peripheral polyneuropathy and isolated or recurrent cerebrovascular events (in anterior or posterior circulation).
Identifier: ORPHA:169464
Parent terms: is a Genetic peripheral neuropathy; is a Rare constitutional hemolytic anemia due to a red cell membrane anomaly; is a Immunodeficiency due to a complement regulatory deficiency
